Organism: Rattus norvegicus
Source: Gene Ontology annotations
Aspect: molecular function
Evidence codes: IEA electronic annotation; IPI physical interaction; ISO sequence orthology

Genes annotated directly (2):
- Gch1 (GTP cyclohydrolase 1): enables, IPI with Gchfr PMID:9685352
- Gchfr (GTP cyclohydrolase I feedback regulator): enables, IPI with Gch1 PMID:9685352

Genes annotated directly: enables, IEA; ISO (8):
Rapgef6, Arl13b, Ap1g1, Eea1, Rab5b, Arfip2, Rab38, Rab3d

Genes annotated directly: enables, ISO (16):
Ap3b1, Cdc42, Dnm1l, Dynlt1, Exoc2, Exoc4, Hps6, Mras, Pard6a, Rab34, Rab3a, Rab3b, Rab3c, Rac1, Rapgef5, Unc13b

GO term: GTP-dependent protein binding
Binding to a protein or protein complex when at least one of the interacting partners is in the GTP-bound state.
Identifier: GO:0030742
Parent terms: is a protein binding
